VAX2 (ventral anterior homeobox 2)
Homo sapiens, ChEA3, ARCHS4 co-expression library

Content: the 300 genes whose expression follows the factor's most closely across public RNA-seq samples

Co-expressed genes (300):
MRPS10P1, WDR70, TRPV4, DLGAP4, TRIM17, NTN3, HES6, ZNF727, PCDH15, RPS15AP3, FAM90A26, LSS, MED18, CLDN16, MEGF11, GPRC5C, FAM90A2P, SLC16A2, FZD3, USP29, PCIF1, SMARCA4, REEP2, MRTFA, RPS21,
PRICKLE1, PCDHGC3, FZD9, FGF18, ZNF114, BCAN, LARP1P1, DGCR6, HES5, ISOC2, SOX8, ABCA3, TGM7, CENPV, HS3ST3A1, CDR2L, RTN4RL2, CLDN3, AURKAIP1, DLX5, HTRA1, ECI1, COPRS, CHAD, PRR22,
OLIG1, MLF2, HOXC4, TNR, SRM, PPDPF, MRPL23, PODXL2, LMAN2, TM7SF2, MRPL11, MDK, PTOV1, SAC3D1, PPP1R14B, RPS8, YWHAEP1, MRPS17P9, HMX1, SLC25A10, HSPB1, SLC22A17, TMEM256P1, SGMS1, EPN2,
POMGNT2, MARCKSL1, MZT2B, KCNN1, EHD3, NME4, MRPS26, LEFTY1, EMC6, IER2, PCBP4, TRIM67, ANKRD52, CDC34, HES4, SMOC1, YIF1A, NRL, RAC1, NKAIN4, TIMM13, PEBP1, SAPCD2, LHFPL3, NR2F6,
GADD45GIP1, SHD, RPS2, HOXD13, SMARCB1, TMEM139, PCDHGB9P, NLK, CNPY2, ZMYND19, SLC25A1, IGFBP3, RPL34P3, KRT8, RCC1L, RIC3, NDUFB10, TUBG1, KRT18, CDK16, ODAD2P1, SMARCD1, TLCD1, RTKN, MAT2A,
RFNG, ADRM1, PDE7B, LRP3, ATP5F1E, GIPC1, FAM171A2, CUEDC1, MRGBP, GCAT, RPL26P19, RPLP1P11, NME2, DDRGK1, SLX9, GNAT1, SSBP4, TUBGCP4, METRN, PHB1, PRAF2, JTB, MRPL41, GSX1, RPS10,
PYCR1, ATP6V0E2, IDH3G, PHLDA3, VDAC2P3, PRELID1, ABHD11, UBE2M, MTA1, MT-ND1, TMEM101, SHB, CHCHD2, APOD, RBM3, CYB5R3, LRP4, GSTO2, NME2P1, PHETA1, CACNG4, RHO, NTHL1, STARD10, DHCR7,
NPIPB4, AP1S1, PSMA7, CIBAR1, AKT1, AP2A2, RPL12P23, ENKD1, DNER, NME1, SLC2A4RG, SNRPB, PLPP4, ROM1, SEC13, BMP7, CENPB, CDKN2A, SLPI, RASD1, UBE2I, NDUFS3, B4GALT2, BCAR1, C1QL1,
DIPK1B, ZNF512B, KDELR2, ZNF768, SLC25A11, UBE2S, PTRHD1, KDELR1, PCGF2, IER5L, PPIAP19, TSR3, NT5DC2, CKAP4, RANBP1, LRRC61, NDUFS5, GPR37L1, PTMS, HSPBP1, COX5A, ZNF316, MLST8, AMBP, RPL12P48,
NAXE, MTCL2, ARHGAP39, CHPF, SCRIB, PDAP1, SAMD11, REXO4, IMPG1, SPOCK1, FLRT1, FSCN3, PGP, ZNF579, SNRPD3, ZBED3, NEU4, GTF2IP1, SRSF9, RNF40, NT5C3B, AP2S1, MED16, NAA10, OPN1LW,
ALX1, ITPA, RTL8C, ATP6V1B1, KRTAP7-1, NELFB, HCLS1, GDF15, PPP1CA, VWA1, POP7, HM13, SIGMAR1, AIPL1, RPL7A, HNRNPKP4, MRPS34, HOXD11, MXRA7, MRPL9, FUCA2, B4GAT1, HSD17B10, PSMC5, NABP2,
PIK3R2, RHOD, DDR1, COMT, PLXNB3, HLA-G, ERP29P1, EIF5AP4, PLPPR5, KIAA1549, CD53, NLGN2, DKKL1, FNDC10, SH3GL1, BAMBI, SNRNP25, TMEM9, EXTL1, DDX49, STUB1, GSS, PSMD4, IQCE, COCH
